# AUCAUGU

Organism: Homo sapiens
Source: miEAA, miRBase Seed family mature

microRNAs (1):
hsa-miR-96-3p
